# tRNA (guanine(10)-N2)-methyltransferase activity

Organism: Caenorhabditis elegans
Source: Gene Ontology annotations
Aspect: molecular function
Evidence codes: IEA electronic annotation

Catalysis of the reaction: guanosine(10) in tRNA + S-adenosyl-L-methionine = H+ + N(2)-methylguanosine(10) in tRNA + S-adenosyl-L-homocysteine.

Genes annotated directly (1):
- Y71F9AL.1 (tRNA (guanine(10)-N(2))-methyltransferase TRMT11): enables, IEA

Identifier: GO:0160102
Synonyms: tRNA (guanine(10)-N(2))-methyltransferase activity; tRNA (guanosine(10)-N(2))-methyltransferase activity
Parent terms: is a N-methyltransferase activity; is a tRNA (guanine) methyltransferase activity
